# LINC01726

Organism: Homo sapiens
Source: Enrichr library lncHUB lncRNA Co-Expression
Set type: genes whose expression correlates most with the named gene across public RNA-seq samples
Resource: https://amp.pharm.mssm.edu/lnchub/

Genes (100):
- ADA (adenosine deaminase)
- ADAMTS17 (ADAM metallopeptidase with thrombospondin type 1 motif 17)
- ARL5C (ARF like GTPase 5C)
- ARPP21 (cAMP regulated phosphoprotein 21)
- ATP6AP1L (ATPase H+ transporting accessory protein 1 like (pseudogene))
- BCL11B (BCL11 transcription factor B)
- BEND5 (BEN domain containing 5)
- BRD1 (bromodomain containing 1)
- C22orf31 (chromosome 22 open reading frame 31)
- C4orf50 (chromosome 4 open reading frame 50)
- CALML3 (calmodulin like 3)
- CBFA2T3 (CBFA2/RUNX1 partner transcriptional co-repressor 3)
- CCDC171 (coiled-coil domain containing 171)
- CCDC3 (coiled-coil domain containing 3)
- CCL25 (C-C motif chemokine ligand 25)
- CCR9 (C-C motif chemokine receptor 9)
- CD1A (CD1a molecule)
- CD1B (CD1b molecule)
- CD1C (CD1c molecule)
- CD1D (CD1d molecule)
- CD1E (CD1e molecule)
- CD2 (CD2 molecule)
- CD247 (CD247 molecule)
- CD3D (CD3 delta subunit of T-cell receptor complex)
- CD3E (CD3 epsilon subunit of T-cell receptor complex)
- CD3G (CD3 gamma subunit of T-cell receptor complex)
- CD8A (CD8 subunit alpha)
- CD8B (CD8 subunit beta)
- CD8B2 (CD8B family member 2)
- CHRM4 (cholinergic receptor muscarinic 4)
- CLEC1A (C-type lectin domain family 1 member A)
- CST3 (cystatin C)
- CTSV (cathepsin V)
- DNTT (DNA nucleotidylexotransferase)
- ELOVL4 (ELOVL fatty acid elongase 4)
- FAM124A (family with sequence similarity 124 member A)
- FAM240C (family with sequence similarity 240 member C)
- FOXN1 (forkhead box N1)
- GAS6 (growth arrest specific 6)
- GMFG (glia maturation factor gamma)
- GP1BB (glycoprotein Ib platelet subunit beta)
- GRAP2 (GRB2 related adaptor protein 2)
- GREP1 (glycine rich extracellular protein 1)
- GUCY2F (guanylate cyclase 2F, retinal)
- HIC1 (HIC ZBTB transcriptional repressor 1)
- KREMEN2 (kringle containing transmembrane protein 2)
- KRT32 (keratin 32)
- LAT (linker for activation of T cells)
- LCK (LCK proto-oncogene, Src family tyrosine kinase)
- LEF1 (lymphoid enhancer binding factor 1)
- LRTM2 (leucine rich repeat transmembrane protein 2)
- MEIG1 (meiosis/spermiogenesis associated 1)
- MTRFR (mitochondrial translation release factor in rescue)
- NEURL2 (neuralized E3 ubiquitin protein ligase 2)
- NFATC3 (nuclear factor of activated T cells 3)
- NFKB1 (nuclear factor kappa B subunit 1)
- NKX2-4 (NK2 homeobox 4)
- NTF4 (neurotrophin 4)
- OR10R2 (olfactory receptor family 10 subfamily R member 2)
- OR10T2 (olfactory receptor family 10 subfamily T member 2)
- OXCT2 (3-oxoacid CoA-transferase 2)
- PASK (PAS domain containing serine/threonine kinase)
- PAX1 (paired box 1)
- PAX9 (paired box 9)
- PITHD1 (PITH domain containing 1)
- PITPNM2 (phosphatidylinositol transfer protein membrane associated 2)
- PLTP (phospholipid transfer protein)
- PNMA8B (PNMA family member 8B)
- PPP2R3B (protein phosphatase 2 regulatory subunit B''beta)
- PRSS16 (serine protease 16)
- PSMB11 (proteasome subunit beta 11)
- PTCRA (pre T cell antigen receptor alpha)
- PVRIG (PVR related immunoglobulin domain containing)
- RAG1 (recombination activating 1)
- RAG2 (recombination activating 2)
- RNASEH2B (ribonuclease H2 subunit B)
- SARM1 (sterile alpha and TIR motif containing 1)
- SCN4B (sodium voltage-gated channel beta subunit 4)
- SEPTIN1 (septin 1)
- SH2D1A (SH2 domain containing 1A)
- SH3TC1 (SH3 domain and tetratricopeptide repeats 1)
- SIT1 (signaling threshold regulating transmembrane adaptor 1)
- SIX1 (SIX homeobox 1)
- SLAMF1 (signaling lymphocytic activation molecule family member 1)
- SLC46A1 (solute carrier family 46 member 1)
- SLC46A2 (solute carrier family 46 member 2)
- SLCO5A1 (solute carrier organic anion transporter family member 5A1)
- SPATA25 (spermatogenesis associated 25)
- TBATA (thymus, brain and testes associated)
- TBC1D10C (TBC1 domain family member 10C)
- TCF7 (transcription factor 7)
- TFDP2 (transcription factor Dp-2)
- TFDP3 (transcription factor Dp family member 3)
- THEMIS (thymocyte selection associated)
- TMEM131L (transmembrane 131 like)
- TMIGD2 (transmembrane and immunoglobulin domain containing 2)
- TRAT1 (T cell receptor associated transmembrane adaptor 1)
- UBASH3A (ubiquitin associated and SH3 domain containing A)
- USP20 (ubiquitin specific peptidase 20)
- ZAP70 (zeta chain of T cell receptor associated protein kinase 70)
